Relations of Homo sapiens APOC3 in curated interaction databases, through Pathway Commons

APOC3 interacts with ADGRG2 (HPRD) [PMID 15174051]; ADRA1B (HPRD) [PMID 15174051]; AGA (HPRD) [PMID 15174051]; AGPAT1 (HPRD) [PMID 15174051]; AHSG (HPRD) [PMID 15174051]; ALB (IntAct/BioGRID/HPRD) [PMID 15174051]; ALG9 (BioGRID) [PMID 33961781]; AMPD3 (HPRD) [PMID 15174051]; AP1M1 (HPRD) [PMID 15174051]; AP4E1 (HPRD) [PMID 15174051]; APOA1 (IntAct/BioGRID/HPRD) [PMID 15174051]; APOA2 (HPRD) [PMID 15174051]; APOA4 (HPRD) [PMID 15174051]; APOC1 (HPRD) [PMID 15174051]; APOC2 (HPRD) [PMID 15174051]; APOE (HPRD) [PMID 15174051]; ARFGAP1 (BioGRID) [PMID 21988832]; ARMC12 (BioGRID) [PMID 30026490]; ATM (HPRD) [PMID 15174051]; BBC3 (HPRD) [PMID 15174051]; BLK (BioGRID) [PMID 33961781]; BRD4 (BioGRID) [PMID 32416067]; C1QA (HPRD) [PMID 15174051]; C1QC (HPRD) [PMID 15174051]; CABLES1 (HPRD) [PMID 15174051].
APOC3 interacts with CACNA2D1 (BioGRID) [PMID 33961781]; CAMTA1 (HPRD) [PMID 15174051]; CDC45 (HPRD) [PMID 15174051]; CDCP1 (HPRD) [PMID 15174051]; CEP44 (HPRD) [PMID 15174051]; CFB (HPRD) [PMID 15174051]; CFD (HPRD) [PMID 15174051]; CFH (HPRD) [PMID 15174051]; CFTR (IntAct) [PMID 36012204]; CHAMP1 (IntAct/BioGRID) [PMID 24981860]; CHKB (HPRD) [PMID 15174051]; CLCA2 (HPRD) [PMID 15174051]; CLU (HPRD) [PMID 15174051]; CNMD (HPRD) [PMID 15174051]; CNOT1 (HPRD) [PMID 15174051]; CP (HPRD) [PMID 15174051]; CRB1 (HPRD) [PMID 15174051]; CROT (HPRD) [PMID 15174051]; CST3 (HPRD) [PMID 15174051]; CTSL (HPRD) [PMID 15174051]; DCD (BioGRID/HPRD) [PMID 15174051, 24981860]; DERL1 (HPRD) [PMID 15174051]; DGKG (HPRD) [PMID 15174051]; DICER1 (HPRD) [PMID 15174051]; DMD (HPRD) [PMID 15174051].
APOC3 interacts with DNTT (HPRD) [PMID 15174051]; E2F4 (BioGRID) [PMID 35253629]; EMC1 (BioGRID) [PMID 33961781]; EMC8 (BioGRID) [PMID 33961781]; ERGIC3 (IntAct/BioGRID) [PMID 32296183]; ERN1 (BioGRID) [PMID 33961781]; F10 (BioGRID) [PMID 24981860]; F2 (BioGRID/HPRD) [PMID 15174051, 24981860]; F7 (HPRD) [PMID 15174051]; FAM209A (IntAct/BioGRID) [PMID 32296183]; FAM83C (HPRD) [PMID 15174051]; FGA (HPRD) [PMID 15174051]; FN1 (HPRD) [PMID 15174051]; GABBR1 (HPRD) [PMID 15174051]; GARIN5B (HPRD) [PMID 15174051]; GBA1 (BioGRID) [PMID 33961781]; GCN1 (HPRD) [PMID 15174051]; GFAP (HPRD) [PMID 15174051]; GJC2 (HPRD) [PMID 15174051]; GLG1 (BioGRID) [PMID 33961781]; GPX8 (IntAct/BioGRID) [PMID 32296183]; GRAP2 (HPRD) [PMID 15174051]; GSN (HPRD) [PMID 15174051]; HNF4A (BIND) [PMID 14988562]; HP (HPRD) [PMID 15174051].
APOC3 interacts with HPX (HPRD) [PMID 15174051]; IGDCC4 (HPRD) [PMID 15174051]; IGHG1 (HPRD) [PMID 15174051]; IGKC (HPRD) [PMID 15174051]; ITGA2 (HPRD) [PMID 15174051]; ITGB5 (HPRD) [PMID 15174051]; ITIH1 (HPRD) [PMID 15174051]; JARID2 (HPRD) [PMID 15174051]; JMJD8 (BioGRID) [PMID 33961781]; KCNMA1 (HPRD) [PMID 15174051]; KLHL22 (BioGRID) [PMID 33961781]; KLK3 (HPRD) [PMID 15174051]; KRT1 (HPRD) [PMID 15174051]; KRT10 (HPRD) [PMID 15174051]; KRT13 (HPRD) [PMID 15174051]; KRT14 (HPRD) [PMID 15174051]; KRT16 (HPRD) [PMID 15174051]; KRT5 (HPRD) [PMID 15174051]; KRT6A (HPRD) [PMID 15174051]; KRT6B (HPRD) [PMID 15174051]; KRT9 (HPRD) [PMID 15174051]; LAT (HPRD) [PMID 15174051]; LATS1 (BioGRID) [PMID 35941108]; LDB3 (HPRD) [PMID 15174051]; LRRK2 (IntAct) [PMID 31046837].
APOC3 interacts with MACF1 (HPRD) [PMID 15174051]; MEP1B (IntAct) [PMID 27180358]; MIA2 (HPRD) [PMID 15174051]; MOCOS (HPRD) [PMID 15174051]; MYL4 (HPRD) [PMID 15174051]; NCOA3 (HPRD) [PMID 15174051]; NLRC4 (HPRD) [PMID 15174051]; NLRP1 (HPRD) [PMID 15174051]; NPHS1 (HPRD) [PMID 15174051]; OBSL1 (HPRD) [PMID 15174051]; OR2T6 (HPRD) [PMID 15174051]; OR3A2 (HPRD) [PMID 15174051]; OR8D2 (HPRD) [PMID 15174051]; PALB2 (HPRD) [PMID 15174051]; PCDH1 (HPRD) [PMID 15174051]; PCED1B (HPRD) [PMID 15174051]; PCYOX1 (BioGRID) [PMID 33961781]; PDE4B (HPRD) [PMID 15174051]; PDIA5 (BioGRID) [PMID 33961781]; PDZRN4 (HPRD) [PMID 15174051]; PEG3 (HPRD) [PMID 15174051]; PF4V1 (HPRD) [PMID 15174051]; PLA2G4F (HPRD) [PMID 15174051]; PLAG1 (HPRD) [PMID 15174051]; POLR3G (HPRD) [PMID 15174051].
APOC3 interacts with POMT1 (BioGRID) [PMID 33961781]; POMT2 (BioGRID) [PMID 33961781]; POU6F2 (HPRD) [PMID 15174051]; PPBP (HPRD) [PMID 15174051]; PRG4 (HPRD) [PMID 15174051]; PRSS3 (HPRD) [PMID 15174051]; PTPN5 (HPRD) [PMID 15174051]; QDPR (HPRD) [PMID 15174051]; QTRT2 (HPRD) [PMID 15174051]; RABEPK (HPRD) [PMID 15174051]; RANBP2 (HPRD) [PMID 15174051]; RANBP3 (HPRD) [PMID 15174051]; RESF1 (HPRD) [PMID 15174051]; RLF (HPRD) [PMID 15174051]; RNF185 (BioGRID) [PMID 33961781]; RPAP2 (IntAct/BioGRID) [PMID 24981860]; RYR2 (HPRD) [PMID 15174051]; SACS (HPRD) [PMID 15174051]; SAFB2 (HPRD) [PMID 15174051]; SCAF1 (HPRD) [PMID 15174051]; SCN5A (HPRD) [PMID 15174051]; SEC61B (HPRD) [PMID 15174051]; SEMA6C (HPRD) [PMID 15174051]; SERPING1 (HPRD) [PMID 15174051]; SERTAD3 (HPRD) [PMID 15174051].
APOC3 interacts with SETX (HPRD) [PMID 15174051]; SGO2 (HPRD) [PMID 15174051]; SH3BP5 (HPRD) [PMID 15174051]; SLA2 (HPRD) [PMID 15174051]; SLC1A5 (HPRD) [PMID 15174051]; SLC25A13 (HPRD) [PMID 15174051]; SLC9A8 (HPRD) [PMID 15174051]; SORBS3 (HPRD) [PMID 15174051]; SOX4 (BioGRID) [PMID 25969425]; SPAST (HPRD) [PMID 15174051]; SPATA31A7 (HPRD) [PMID 15174051]; ST13 (HPRD) [PMID 15174051]; TEX101 (IntAct/BioGRID) [PMID 30097533]; THRAP3 (HPRD) [PMID 15174051]; TIAM1 (HPRD) [PMID 15174051]; TLN2 (HPRD) [PMID 15174051]; TMEM115 (HPRD) [PMID 15174051]; TMEM259 (BioGRID) [PMID 33961781]; TNS3 (HPRD) [PMID 15174051]; TRAPPC11 (HPRD) [PMID 15174051]; TREH (HPRD) [PMID 15174051]; TSC22D1 (HPRD) [PMID 15174051]; TTN (HPRD) [PMID 15174051]; TTPAL (HPRD) [PMID 15174051]; TTR (HPRD) [PMID 15174051].
APOC3 interacts with TXNDC2 (HPRD) [PMID 15174051]; UTY (IntAct/BioGRID) [PMID 24981860]; VKORC1 (BioGRID) [PMID 21103663]; ZBTB33 (HPRD) [PMID 15174051]; ZMPSTE24 (BioGRID) [PMID 33961781]; ZNF232 (HPRD) [PMID 15174051]; ZNF292 (HPRD) [PMID 15174051].